Organism: Mus musculus
Source: Alliance of Genome Resources disease annotations
Evidence codes: IEA electronic annotation

Associated genes (28):
- Hsd3b5 (hydroxy-delta-5-steroid dehydrogenase, 3 beta- and steroid delta-isomerase 5): implicated via orthology, IEA based on HSD3B2 (Hsa)
- Fgfr2 (fibroblast growth factor receptor 2): marker via orthology, IEA based on Fgfr2 (Rno)
- Fgf8 (fibroblast growth factor 8): marker via orthology, IEA based on Fgf8 (Rno)
- Esr2 (estrogen receptor 2 (beta)): implicated via orthology, IEA based on ESR2 (Hsa)
- Fgf10 (fibroblast growth factor 10): marker via orthology, IEA based on Fgf10 (Rno)
- Gli3 (GLI-Kruppel family member GLI3): marker via orthology, IEA based on Gli3 (Rno)
- Hsd3b1 (hydroxy-delta-5-steroid dehydrogenase, 3 beta- and steroid delta-isomerase 1): implicated via orthology, IEA based on HSD3B2 (Hsa)
- Gstm2 (glutathione S-transferase, mu 2): implicated via orthology, IEA based on GSTM1 (Hsa)
- Hsd3b6 (hydroxy-delta-5-steroid dehydrogenase, 3 beta- and steroid delta-isomerase 6): implicated via orthology, IEA based on HSD3B2 (Hsa)
- Hsd3b9 (hydroxy-delta-5-steroid dehydrogenase, 3 beta- and steroid delta-isomerase 9): implicated via orthology, IEA based on HSD3B2 (Hsa)
- Mamld1 (mastermind-like domain containing 1): implicated via orthology, IEA based on MAMLD1 (Hsa)
- Cyp1a1 (cytochrome P450, family 1, subfamily a, polypeptide 1): implicated via orthology, IEA based on CYP1A1 (Hsa)
- Hoxd13 (homeobox D13): marker via orthology, IEA based on Hoxd13 (Rno)
- Gstt1 (glutathione S-transferase, theta 1): implicated via orthology, IEA based on GSTT1 (Hsa)
- Ppbp (pro-platelet basic protein): marker via orthology, IEA based on Ppbp (Rno)
- Ar (androgen receptor): implicated via orthology, IEA based on AR (Hsa)
- Srd5a2 (steroid 5 alpha-reductase 2): implicated via orthology, IEA based on SRD5A2 (Hsa)
- Gstm6 (glutathione S-transferase, mu 6): implicated via orthology, IEA based on GSTM1 (Hsa)
- Zeb1 (zinc finger E-box binding homeobox 1): marker via orthology, IEA based on Zeb1 (Rno)
- Gstm1 (glutathione S-transferase, mu 1): implicated via orthology, IEA based on GSTM1 (Hsa)
- Hsd3b2 (hydroxy-delta-5-steroid dehydrogenase, 3 beta- and steroid delta-isomerase 2): implicated via orthology, IEA based on HSD3B2 (Hsa)
- Hsd3b8 (hydroxy-delta-5-steroid dehydrogenase, 3 beta- and steroid delta-isomerase 8): implicated via orthology, IEA based on HSD3B2 (Hsa)
- Fos (Fos proto-oncogene, AP-1 transcription factor subunit): marker via orthology, IEA based on FOS (Hsa), Fos (Rno)
- Hoxa13 (homeobox A13): marker via orthology, IEA based on Hoxa13 (Rno)
- Smad3 (SMAD family member 3): marker via orthology, IEA based on Smad3 (Rno)
- Hsd3b4 (hydroxy-delta-5-steroid dehydrogenase, 3 beta- and steroid delta-isomerase 4): implicated via orthology, IEA based on HSD3B2 (Hsa)
- Gstm3 (glutathione S-transferase, mu 3): implicated via orthology, IEA based on GSTM1 (Hsa)
- Hsd3b3 (hydroxy-delta-5-steroid dehydrogenase, 3 beta- and steroid delta-isomerase 3): implicated via orthology, IEA based on HSD3B2 (Hsa)

Further genes annotated to more specific terms (4):
Trim67, Kctd1, Trim9, Mid1

Disease: hypospadias
A physical disorder characterized by an abnormally placed urethral opening on the underside of the penis or on the perineum.
Identifier: DOID:10892
Synonyms: familial hypospadias; hypospadia
Parent terms: is a physical disorder; is a penile disease; is a Urogenital Abnormalities
Child terms with annotated genes: Opitz GBBB syndrome (3); Guttmacher syndrome (1); scalp-ear-nipple syndrome (1)
